Set: MP_ABNORMAL_SOCIAL_INVESTIGATION
Species: Mus musculus
Database: MSigDB 2026.2.Mm, Mammalian Phenotype Ontology
Description: altered behavior of animals to approach and examine conspecifics
Exact source: MP:0001360

Members (185):
Adcy3, Adnp, Agtpbp1, Apba2, Arhgap32, Arhgef10, Arid1b, Arx, Atp1a2, Atp2b1, Avpr1a, Avpr1b, Bckdk, Bex3, Brinp1, C9orf72, Cacna1c, Cacng8, Cadps2, Camk2a, Capza2, Cbarp, Ccdc28b, Cdkl5, Chd8,
Chmp4c, Chrnb2, Cmya5, Cntnap2, Col6a5, Cpap, Crebbp, Crebrf, Crhr2, Crtc1, Csk, Csmd3, Cttnbp2, Cul3, Disc1, Dlg4, Dlgap1, Dlgap2, Dlgap4, Dnajc30, Dock7, Dyrk1a, Ehmt1, Eid1, Eif4ebp2,
Eif4g1, Elfn2, En2, Esr1, Fgfr2, Fmr1, Frmd5, Frrs1l, Gabrb3, Galr3, Gigyf1, Gnao1, Gng8, Gnpat, Gprasp2, Gria1, Gria4, Grin1, Grin2b, Grin3b, Grn, Grpr, Hgsnat, Hivep2, Hnrnph2,
Il6, Iqsec2, Itpr3, Kdm5c, Kif3b, Klhl17, Kptn, L1cam, Lpar5, Lrfn2, Lrrc7, Lrrtm1, Lrtm2, Maged1, Maoa, Map6, Mapk8ip2, Mbd5, Mchr1, Mdk, Mecp2, Miga2, Mir501, Mir592, mt-Nd6,
Myg1, Myt1l, Nat8l, Nbea, Ncoa7, Nexmif, Nfix, Nipal3, Nlgn1, Nlgn3, Nlgn4l, Npas3, Nr2f1, Nrcam, Nrxn2, Nsf, Ntrk1, Oprm1, Oxt, Oxtr, Pak2, Pcdh9, Pcm1, Pde10a, Pde11a,
Phf21b, Phf6, Pianp, Pink1, Plau, Pogz, Pqbp1, Prex1, Prickle1, Prss12, Pten, Ptger1, Rab39b, Reln, Rln3, Rnf180, Scn1a, Scn2a, Sctr, Sh3rf2, Shank2, Shank3, Sipa1l1, Slc18a3, Slc24a3,
Slc6a4, Slc9a9, Slitrk4, Spock3, Src, Srgap3, Srpx2, Srr, Stx1a, Supt16, Svbp, Syn1, Syn2, Syn3, Syngap1, Tafa3, Taok1, Tbr1, Tcf20, Tcf4, Tmprss9, Trap1, Trappc9, Trim67, Trpm2,
Tsc1, Tsc2, Ube3a, Ucn3, Vps13a, Vrk3, Wdr45, Wfs1, Wwox, Zfp521
